# carbon catabolite activation of transcription

Organism: Saccharomyces cerevisiae S288C
Source: Gene Ontology annotations
Aspect: biological process
Evidence codes: IGI genetic interaction

A transcription regulation process in which the presence of one carbon source leads to an increase in the frequency, rate, or extent of transcription of specific genes involved in the metabolism of other carbon sources.

Genes annotated directly (2):
- ERT1 (Ert1p): involved in, IGI with SIP4 PMID:25123508
- SNF5 (Snf5p): involved in, IGI with SWI1 PMID:14580348

Further genes annotated to more specific terms (6):
GAL1, GAL3, GAL80, RAS2, SRB8, SSN8

Identifier: GO:0045991
Synonyms: positive regulation of transcription by carbon catabolites
Parent terms: is a positive regulation of DNA-templated transcription; is a carbon catabolite regulation of transcription
Child terms with annotated genes: positive regulation of transcription by galactose (6); carbon catabolite activation of transcription from RNA polymerase II promoter (3)
